ZBTB10 (zinc finger and BTB domain containing 10)
Homo sapiens, ChEA3 tissue library, colon

Content: genes co-expressed with the factor in samples of this tissue

Co-expressed genes (300):
RALGAPA1, SCAF8, CHD1, BRD10, JMJD1C, SETD2, AFF4, PCF11, PPP1R15B, LTN1, DMXL1, RAPGEF6, PHF3, ASH1L, DYRK1A, MED13, RUFY3, BRAF, USP24, MYSM1, UBR5, BLTP1, BPTF, RSBN1, RLF,
USP34, FRYL, PSD3, ATXN7, PIKFYVE, NBPF10, CHD9, HIPK1, CHD2, NBPF19, NSD3, DENND4A, ZFYVE16, INO80D, ZNF236, CHD7, ZNF460, ZBED6, PUM1, KDM5A, NRIP1, SETX, NIPBL, PIGA, SMG1P2,
RC3H1, TRAPPC8, CEP290, BTAF1, CRYBG3, NUFIP2, MAP3K2, AHI1, VPS8, MYO9A, ZNF644, SMG1P3, SMG1, JMY, ALMS1, KMT2C, N4BP2, KDM6A, BOD1L1, SYNE2, BIRC6, RP11-631M6.3, HERC1, MBTD1, SMC5,
PPP2R3A, HELZ, TBL1XR1, RBBP6, VPS13D, RANBP2, BLTP3B, VPS13C, DICER1, CEP95, KMT2E, KLHL15, MON2, RGPD8, BRWD3, DOCK1, NBPF14, TRIO, BDP1, ZNF407, RP11-274B21.1, LARP1B, UTRN, UBE3A, USP25,
PCM1, MGA, AKAP9, RFX3, ZNF292, ANKRD28, ZSWIM6, DIAPH2, YTHDC2, ZC3H12C, ARFGEF1, UBN2, DDX3X, KAT6B, HIVEP1, ATP2B1, FBXW7, VWA8, DGKH, LATS1, ARID2, SENP6, ZMYM2, RB1CC1, ANKHD1,
RAPGEF5, RYBP, ZNF776, PANK3, MYLIP, ZBTB43, OTULIN, AP1G1, DNAJC13, KAT6A, MYCBP2, HECTD4, ANKRD17, ZNF800, RBM15, AHNAK, ERCC6L2, IQCN, TP53BP1, RMND5A, PRR14L, YTHDC1, VPS13A, TBC1D12, SMG1P1,
KDM4C, KLHL24, NKTR, GPRIN3, CCSER1, CLTC, HEATR5B, ZDBF2, TUT7, ASTL, MDN1, PTAR1, CEP70, AASDH, BMP2K, MIDEAS, STRN, ARID4A, REV1, KIDINS220, ARHGAP5, USP16, RGPD6, ANKRD12, AKAP11,
CHD6, TNRC6B, KMT2A, FOXO1, SECISBP2, UBR4, MACF1, HSPH1, SOCS5, LRBA, ZBTB11, RAPGEF2, SMARCA2, PPP1R9A, BRWD1, PDZD8, MED13L, CHD8, RP11-437B10.1, IRS2, TSC22D2, ATF7IP, SLC25A36, ZFC3H1, SECISBP2L,
CDK13, RC3H2, SMAD4, SPG11, TRIM33, PER2, PAWR, FEM1C, LRP6, MAPK8, PBRM1, CENPC, ZNF652, ATAD2B, MORC3, JARID2, INO80, FOXN2, MTF2, SMG1P5, ADGRA3, RNF19A, AKAP13, KDM5B, NFAT5,
VCPIP1, AFDN, MBNL1, MEGF11, RLIM, GPBP1, SPATA31G1, ZNF451, WDR7, FRS2, RIC1, TTC21B, TNRC6A, NR2C2, PARD3, UBR2, FAR1, AGFG1, SLC38A1, PURB, MIER1, ARIH1, TET3, TASOR, UHRF2,
GAB1, CSRNP1, KTN1, PHIP, MLLT10, EXPH5, ECPAS, CNOT1, SIPA1L2, CCSER2, TASOR2, FMNL2, SLC26A2, OTUD3, GAS2L3, NHLRC2, RPL7P14, GOLGA4, TENT4B, AC092881.1, ABCA1, CNTF, BAZ2B, RSRC2, KIF1B,
EEIG2, EFCAB13, PIK3C2A, WDFY3, EP300, DMXL2, IFNK, OTUD4, VPS13B, MEX3C, NF1, RASA1, ZBTB21, ARHGEF12, AHR, ZBTB38, ERBIN, RP11-16E23.4, MALT1, RP11-225N10.3, SMG1P4, CEP350, SACK1B, FGD6, PKDREJ
